absent optic pit
Mus musculus, Mouse Genome Informatics, Mammalian Phenotype annotations of single-gene genotypes

absence of either or both of the two pits that appear bilaterally in the region destined to become the forebrain as the cranial neural folds fuse; these optic pits or sulci continue to deepen laterally and bulge from the two sides of the forebrain to become the optic vesicles

Identifier: MP:0030241
Synonyms: absent optic pits; absent optic sulci; absent optic sulcus
Parent terms: is a abnormal optic pit morphology

Genes whose perturbation gives this phenotype (3):
- Rax (retina and anterior neural fold homeobox): Rax<tm1Mjam>/Rax<tm1Mjam> PMID:15789424; Rax<tm1Lwd>/Rax<tm1Lwd> PMID:15789424; Rax<tm1.2Lwd>/Rax<tm1.2Lwd> PMID:15789424
- Six3 (sine oculis-related homeobox 3): Six3<tm1Gco>/Six3<tm1Gco> PMID:12569128
- Smg1 (SMG1 nonsense mediated mRNA decay associated PI3K related kinase): Smg1<Gt(RRT449)Byg>/Smg1<Gt(RRT449)Byg> PMID:20566848
